# abnormal natural killer cell mediated cytotoxicity

Organism: Mus musculus (genes given as human orthologs)
Source: Harmonizome dataset MPO Gene-Phenotype Associations
Set type: phenotype
Association: gene-phenotype associations from phenotyping studies of knockout mice
Measurement: association by various assays depending on phenotype

any anomaly in the process of directed killing of a target cell by a natural killer cell through the release of granules containing cytotoxic mediators or through the engagement of death receptors (Mammalian Phenotype Ontology, MP_0011719)

Genes (59):
FCER1G, HCST, IFNAR2, RAG1, IL2, IFNG, CD247, IL2RG, MAP3K8, RAB27A, STAT5B, RNF19B, INPP5D, RHBDD3, IL12B, IFNAR1, IRF1, PRKDC, FCGR2A, STX11, GFI1, IL15, CLNK, PLCG2, PRDX1,
RAG2, TBX21, ITGAL, STAT5A, LYST, CD44, SLAMF7, NCR1, KLRK1, IL15RA, TNFSF10, FOXQ1, LCP2, STAT1, SH2D1B, GZMB, DTNBP1, CD226, IL18R1, IL12A, SH2D1A, TICAM1, PRF1, NFIL3, ETS1,
TLR9, VAV1, ELF4, IL18, IL21R, HLA-G, CEBPG, CD244, TYROBP

Link: http://www.informatics.jax.org/searches/Phat.cgi?id=MP:0011719
